Phenotype: Severe temper tantrums
Species: Homo sapiens
Database: Human Phenotype Ontology gene annotations
Description: Temper tantrums, which occur with more severe symptomatology compared to a temper tantrum that occurs as a part of normal developmental process.
Identifier: HP:0025162
Parent terms: is a Abnormal temper tantrums

Genes with this phenotype in their diseases (6):
- DPF2 (double PHD fingers 2): Coffin-Siris syndrome 7 (OMIM:618027, 2/8)
- SCN8A (sodium voltage-gated channel alpha subunit 8): cognitive impairment with or without cerebellar ataxia (OMIM:614306, 1/2)
- RSRC1 (arginine and serine rich coiled-coil 1): intellectual developmental disorder, autosomal recessive 70 (OMIM:618402, 4/4)
- GNAI1 (G protein subunit alpha i1): neurodevelopmental disorder with hypotonia, impaired speech, and behavioral abnormalities (OMIM:619854, 7/19)
- TACO1 (translational activator of cytochrome c oxidase I): mitochondrial complex IV deficiency, nuclear type 8 (OMIM:619052, 1/5)
- WARS2 (tryptophanyl tRNA synthetase 2, mitochondrial): neurodevelopmental disorder, mitochondrial, with abnormal movements and lactic acidosis, with or without seizures (OMIM:617710, 2/2)
